# TFB1M

Organism: Homo sapiens
Source: Harmonizome dataset Pathway Commons Protein-Protein Interactions
Set type: interacting protein
Association: protein-protein associations from low-throughput or high-throughput protein-protein interaction data
Measurement: association by data aggregation

transcription factor B1, mitochondrial. The protein encoded by this gene is a dimethyltransferase that methylates the conserved stem loop of mitochondrial 12S rRNA. The encoded protein also is part of the basal mitochondrial transcription complex and is necessary for mitochondrial gene expression. The methylation and transcriptional activities of this protein are independent of one another. Variations in this gene may influence the severity of aminoglycoside-induced deafness (AID).[provided by RefSeq, Aug 2010] (NCBI Entrez Gene Database, 51106)

Genes (224):
AARS2 AASS ABCB7 ACAD9 ACADVL ACOT9 AFG3L2 AGK AIFM1 ALDH18A1 ALDH1B1 ALDH1L2 ALDH2 AP2M1 ATAD3A ATAD3B ATP5F1A ATP5F1B ATP5F1C ATP5MG ATP5PB ATP5PD C1QBP CAND1 CHCHD1
CLPX COQ8A COX4I1 CPT2 DAP3 DBT DDX28 DHX30 DLD DNAJA3 ECH1 ECI1 ERAL1 ERLIN2 ETFA FARS2 FASTKD1 FASTKD2 FLAD1 GADD45GIP1 GLDC GLUD1 GRPEL1 GRSF1 GTPBP10
HADHA HARS2 HDHD5 HK1 HNF4A HNRNPDL HSD17B10 HSPA1B HSPA9 HSPD1 IGF2BP2 IMMT ISCA1 KARS1 LETM1 LONP1 LRPPRC MALSU1 MCAT MCCC2 MCU ME2 METTL17 MMAB MMUT
MOV10 MRM1 MRM3 MRPL1 MRPL10 MRPL11 MRPL12 MRPL13 MRPL14 MRPL15 MRPL16 MRPL17 MRPL18 MRPL19 MRPL2 MRPL20 MRPL21 MRPL22 MRPL24 MRPL27 MRPL28 MRPL3 MRPL32 MRPL37 MRPL39
MRPL4 MRPL40 MRPL41 MRPL43 MRPL44 MRPL46 MRPL47 MRPL48 MRPL49 MRPL50 MRPL51 MRPL54 MRPL55 MRPL58 MRPL9 MRPS10 MRPS11 MRPS14 MRPS15 MRPS16 MRPS17 MRPS18A MRPS18B MRPS2 MRPS21
MRPS22 MRPS23 MRPS24 MRPS25 MRPS26 MRPS27 MRPS28 MRPS30 MRPS31 MRPS34 MRPS35 MRPS5 MRPS6 MRPS7 MRPS9 MRRF MTG1 MTIF2 MTPAP MTRES1 NDUFA13 NDUFA9 NDUFAF3 NDUFS1 NDUFS2
NDUFS3 NDUFS8 NDUFV1 NGRN NIPSNAP1 NME4 NOA1 NSUN4 OAT OXA1L PARS2 PCCB PDK3 PGAM5 PHB1 PHB2 PMPCA PMPCB PNPT1 POLDIP2 POLRMT PRDX4 PRDX5 PRORP PTCD1
PTCD3 PUS1 PUSL1 PYCR2 RARS2 RBFA RCC1L RPUSD3 RPUSD4 SARS2 SDHA SFXN1 SHMT2 SLC25A1 SLC25A10 SLC25A11 SLC25A12 SLC25A13 SLC25A18 SLC25A3 SLC25A4 SLC25A5 SLC25A6 SLIRP SSBP1
STOML2 SUCLA2 SUMO2 SUPV3L1 TARS2 TEFM TFAM THNSL1 TIMM21 TMLHE TOP1 TRMT10C TRUB2 TUFM TWNK UBC UQCRC1 UQCRC2 UQCRFS1 VARS2 VDAC1 VDAC3 YARS2 YME1L1

Link: http://www.ncbi.nlm.nih.gov/gene/51106
